intracellular receptor signaling pathway
Gallus gallus, Gene Ontology annotations

The series of molecular signals initiated by a ligand binding to a receptor located within a cell.

Identifier: GO:0030522
Synonyms: intracellular receptor mediated signaling pathway; intracellular receptor-mediated signaling pathway; intracellular receptor-mediated signalling pathway
Parent terms: is a intracellular signal transduction
Child terms with annotated genes: cytoplasmic pattern recognition receptor signaling pathway (28); nuclear receptor-mediated signaling pathway (53)
Aspect: biological process
Evidence codes: IBA biological aspect of ancestor; IEA electronic annotation

Genes annotated directly: involved in, IEA (29):
AHR1A, AHR1B, AHR2, AHRR, AR, ARNT, ESRRG, HNF4A, HNF4beta, HNF4G, LOC121107540, LOC777082, NR2E1, NR2F1, NR2F2, NR2F6, NR4A1, NR4A2, NR4A3, NR5A1, NR5A2, NR6A1, PPARD, RORA, RORB,
RORBL, RORC, SREBF1, STAT3

Genes annotated directly: involved in, IBA (8):
- LOC419888 (bile acid receptor-like)
- NR1D1 (nuclear receptor subfamily 1 group D member 1)
- NR1D2 (nuclear receptor subfamily 1 group D member 2)
- NR1H3 (nuclear receptor subfamily 1 group H member 3)
- NR1I3 (nuclear receptor subfamily 1 group I member 3)
- PPARA (peroxisome proliferator activated receptor alpha)
- PPARG (peroxisome proliferator-activated receptor gamma)
- VDR (vitamin D (1,25- dihydroxyvitamin D3) receptor)

Further genes annotated to more specific terms (75):
A0A8V0XAB0 A0A8V0ZYL9 ABHD2 ACTN4 ALPK1 BECN1 BIRC8 C1orf106 C1orf116 CCDC92 CGAS DDX17 DDX41 DDX5 DHX58 ESR1 ESR2 ESRRB FAM120B GPER1 IFIH1 IPO5 IRAK4 IRF5 IRF7
KDM3A KDM4C LOC419080 MED1 MYD88 NCOA3 NEDD4 NKX3-1 NOD1 NR1H4 NR3C1 OTU PAQR7 PAQR8 PARK7 PDE3A PGR PHB2 PIK3AP1 PIM1 POU4F2 PPARGC1B PTF1A RARA RARB
RIPK2 RNF34 RWDD1 RXRA RXRG SNW1 SRC THRA THRB TLR3 TMEM173 TMF1 TNIP2 TRAF3IP3 TRAF6 TRIM25 TRIP4 UBE3A UBR5 UNC93B1 WBP2 YWHAE YWHAH ZDHHC7 ZMIZ1
